cervical subluxation
Homo sapiens, Harmonizome dataset HPO Gene-Disease Associations

A partial dislocation of one or more intervertebral joints in the cervical vertebral column. (Human Phenotype Ontology, HP_0003308)

Link: http://compbio.charite.de/hpoweb/showterm?id=HP:0003308
Set type: phenotype
Association: gene-phenotype associations by mapping disease genes to disease phenotypes
Measurement: association by data aggregation

Genes (8):
DDR2 GALNS COL2A1 IDUA FLNB MMP2 RMRP GLB1
